# mmu-miR-129b-5p

Organism: Mus musculus
Source: DIANA-TarBase v9

Targets supported by HITS-CLIP (4):
Lzts3, Fryl, Ccne2, Mphosph10
